Organism: Mus musculus
Source: Gene Ontology annotations
Aspect: biological process
Evidence codes: IEA electronic annotation; ISO sequence orthology

Genes annotated directly (1):
- Fgf10 (fibroblast growth factor 10): involved in, IEA; ISO

GO term: positive regulation of hair follicle cell proliferation
Any process that activates or increases the rate or extent of hair follicle cell proliferation.
Identifier: GO:0071338
Synonyms: up regulation of hair follicle cell proliferation; up-regulation of hair follicle cell proliferation; upregulation of hair follicle cell proliferation
Parent terms: is a positive regulation of cell population proliferation; is a regulation of hair follicle cell proliferation
Regulates: positively regulates hair follicle cell proliferation
